# stem cell population maintenance

Organism: Mus musculus
Source: miEAA, miRPathDB GO Biological process mature

microRNAs (6):
mmu-miR-1946b, mmu-miR-3080-3p, mmu-miR-3092-3p, mmu-miR-501-5p, mmu-miR-511-5p, mmu-miR-532-5p
